Hypoplastic male external genitalia
Homo sapiens, DisGeNET, all sources

UMLS: C1852534
Class: Finding

Score 0.1 to 0.3 (9):
- FKTN (fukutin)
- NEK1 (NIMA related kinase 1)
- LARGE1 (LARGE xylosyl- and glucuronyltransferase 1)
- POMT1 (protein O-mannosyltransferase 1)
- NIPBL (NIPBL cohesin loading factor)
- POMT2 (protein O-mannosyltransferase 2)
- TMEM216 (transmembrane protein 216)
- RIPK4 (receptor interacting serine/threonine kinase 4)
- FKRP (fukutin related protein)
